# PMC5642700 F1

Organism: Homo sapiens
Source: Enrichr library PFOCR Pathways 2023
Set type: genes read from a pathway figure of a published paper
Resource: https://pfocr.wikipathways.org/

Genes (28):
CAT, CCND2, CCNH, CDK2, CDK4, CDK7, CDKN2D, E2F1, FOS, FOSL2, GPX1, GPX4, GPX8, HDAC2, HIF1A, JUN, JUNB, JUND, MNAT1, NFKB1, NOX4, PRDX2, PRDX3, PRDX4, PRDX6,
PROX1, SOD2, VCAM1

Study: PMC5642700
